MP0000685 abnormal immune system
Mus musculus, Enrichr library MGI Mammalian Phenotype Level 3

Set type: genes associated with a phenotype

Genes (1571):
Aabpr, Abca1, Abcb1a, Abcc4, Abcd1, Abcd2, Abcg1, Abcg5, Abi1, Abl1, Ace, Ccr10, Ccr9, Ackr3, Ackr4, Acp2, Acvr2b, Adam10, Adam17, Add2, Adgre5, Adip1, Adipoq, Adm, Adrb2, Adrm1,
Aff1, Ager, Ago2, Agpat2, Agr2, Agtpbp1, Ahnak, Ahr, Ahsp, AI848100, Aicda, Aim2, Aire, Akt1, Aktip, Aldh1a2, ALO1, ALO2, Alox15, Alox5, Alpl, Angpt2, Angptl4, Ankrd11, Anpep,
anx, Ap1g1, Ap3b1, Apc, Apcs, Apex2, Apoa1, Apoa4, Apoc3, Apoe, Appl1, Aqp3, Araf, Arg1, Arhgap1, Arhgap5, Arhgdia, Arhgdib, Arhgef1, Arhgef12, Arhgef5, Arhgef6, Arid4a, Arid5b, Arsa,
Dok1, Asb1, Asxl1, Atcay, Atf2, Atg5, Atm, Atp1a3, Atp2b4, Atp6v0d2, Atp7b, Avpr1a, awg, Axl, B2m, B3GNT1, B3gnt2, B3gnt5, B4galnt1, B4galt1, B9d2, Bach2, Bad, Bag3, Bag4,
Bak1, Bank1, Batf3, Bax, Bbc3, Bcl10, Bcl11a, Bcl11b, Bcl2, Bcl2l11, Bcl3, Bcl6, Bcl6b, Bclaf1, Bcmd2, Bco2, Bcr, Becn1, Bglap, Bglap2, Bhlhe40, Bhlhe41, Bin3, Birc2, Birc3,
Birc5, Blk, Blnk, Bmal1, Bmf, Bmi1, Bmpr1a, Bnip3l, Bomb1, Braf, Brca1, Brca2, Bsp, Bst1, Btk, Btla, Btrc, Bub1, Bub1b, BXS6, C3, C3ar1, C4b, C5ar1, Cacna1a,
Cacna2d2, Cacnb4, Cacybp, Calcrl, Camk4, Caml, Card11, Carm1, Cartpt, Casp3, Casp8, Cav1, Cbfa2t3, Cbfb, Cbl, Cblb, Cbx2, Ccdc86, Ccl11, Ccl19, Ccl2, Ccl21a, Ccl25, Ccl3, Ccl5,
Ccl7, Ccna1, Ccnb2, Ccnd1, Ccnd3, Ccne1, Ccr1, Ccr2, Ccr3, Ccr5, Ccr6, Ccr7, Ccrl2, Cd151, Cd180, Cd19, Cd1d1, Cd1d2, Cd200, Cd207, Cd22, Cd226, Cd247, Cd24a, Cd27,
Cd274, Cd276, Cd28, Cd2ap, Cd34, Cd37, Cd3d, Cd3e, Cd3g, Cd40lg, Cd44, Cd47, Cd48, Cd4ts1, Cd4ts2, Cd4ts3, Cd4ts4, Cd4ts5, Cd4ts6, Cd4vts1, Cd5l, Cd69, Cd72, Cd74, Cd79a,
Cd79b, Cd80, Cd81, Cd83, Cd84, Cd86, Cd8a, Cd8b1, Cd8mts1, Cd8mts2, Cd8mts3, Cd8mts4, Cd8mts5, Cd8mts6, Cd8ts1, Cd8ts2, Cd8ts3, Cdc73, Cdh17, Cdk5rap2, Cdk6, Cdkn1a, Cdkn1b, Cdkn1c, Cdkn2a,
Cdkn2b, Cdkn2c, Cds2, Ceacam1, Cebpa, Cebpb, Cebpe, Cerk, Cfc1, Cflar, Cftr, Chd2, Chd4, Chd7, Chek2, Chi3l1, Chrd, Chst15, Chst3, Chst4, Chuk, Cideb, Ciita, Cinda1, Cinda2,
Cinda3, Cinda4, Cinda5, Cited2, Cks1b, Clca1, Clcn7, Clec10a, Clec1b, Clec2d, Clec4e, Clec4n, Clk1, Clnk, CLPTQ1, Cmah, Cmklr1, Cnn2, Ccr4, Cntf, Col10a1, Col1a1, Cops5, Cops8, Coro1a,
Cp, Cpa3, Cr1l, Crebbp, Crh, cri, Crip3, Crkl, Crlf2, Crtam, Csf1, Csf1r, Csf2, Csf2rb, Csf3r, Csk, Cspt, Ctcf, Ctla4, Ctnnb1, Ctsa, Ctsd, Ctse, Ctsg, Ctsk,
Ctsl, Cul4a, Cux1, Cx3cl1, Cx3cr1, Cxcl10, Cxcl12, Cxcl13, Cxcl14, Cxcl15, Cxcl16, Cxcl5, Cxcr2, Cxcr4, Cxcr5, Cyld, Cyp11b1, Cyp19a1, Cyp1a1, Cyp1a2, Cyp27b1, Cyp2g1, Cys1, Cytip, D7Zem1,
Dab1, Dad1, Dapp1, Dbnl, Dck, Dclre1c, Dcn, Dcstamp, Ddr1, Dedd, Def6, Cr2, Dffb, Dgka, Dgkz, Diaph1, Dicer1, Dido1, Dkc1, Dkk2, Dkk3, Dlk1, Dll1, Dll4, Dmd,
Dmtf1, Dnah11, Dnah5, Dnase1, Dnase2a, Dnmt1, Dnmt3b, Dntt, Dock2, Dock8, Dok2, Dok3, Drd2, Drosha, Dsg3, Dsg4, Dstn, Dtx1, Dusp10, Dusp6, E2f1, E2f2, E2f4, Ebag9, Ebf1,
Ebi3, Ece1, Ednra, Eef1a2, Efemp1, Efnb2, Egln1, Egln2, Egr1, Eif2ak2, Elavl1, Elf1, Elf4, Elk4, Entpd5, Eomes, Ep300, Epas1, Epb41, Epb42, Ephb6, Epor, Epo, Epx, Erap1, Ercc1,
Ercc2, Ercc5, Erg, Ern1, Errfi1, Esr1, Esr2, Esrra, Ets1, Etv6, Ewsr1, Exoc6, Eya1, Ezh2, F11, F2r, F2rl1, F9, Fadd, Fads2, Farp2, Fasl, Fas, Fastk, Fbln1,
Fbn1, Fbxw7, Fcamr, Fcer1a, Fcer1g, Fcer2a, Fcgr1, Fcgr2b, Fcgr3, Fech, Fen1, Fes, Ffar2, Fgf23, Fgf7, Fgf8, Fgfr2, Fgfr3, Fgg, Fgr, Fhit, Fig4, Fli1, Flna, Flt3l,
Flt4, Flvcr1, Fmod, Fntb, Fos, Fosl2, Foxa2, Foxc2, Foxg1, Foxh1, Foxn1, Foxo1, Foxo3, Foxp1, Foxp2, Foxp3, Foxq1, Fpr2, Fshr, Fth1, Fus, Fut4, Fut7, Fxr1, Fyb1,
Fyn, Fzd9, G6pc2, G6pc3, Gab2, Gabpa, Gabpb2, Gadd45a, Gadd45b, Gadd45g, Galc, Galnt1, Galr2, Gapt, Gata1, Gata3, Gba1, Gcnt1, Gcnt2, Gcnt4, Gcsam, Gcsfis, Gdf11, Gdnf, Gfi1,
Gfra1, Gfus, Ggta1, Ghr, Gimap1, Gimap5, Git2, Glb1, Glra1, Cycs, Gmnn, Gna12, Gnai2, Gnas, Gnmt, Gnrh1, Gon4l, Gpc3, Gper1, Gpi1, Gpr132, Gpr183, Gpr55, Gpr68, Gpr83,
Grap2, Grb14, Grb2, Grn, Gsn, Gstz1, Gsx1, Gulo, Gzmb, H1f0, H1f2, H2-Aa, H2-Ab1, H2-D1, H2-DMa, H2-K1, H2-M3, H2-Oa, H2-T18, H2ax, Hamp, Hand2, Hax1, Hba, Hbb-b1,
Hck, Hcls1, Hcst, Hdac1, Hdc, Heg1, Hells, Hephl1, Hfe, Hfgi1, Hfgi2, Hhex, Hhip, Hip1, Hivep2, Hivep3, Hjv, HLB141, HLB145, HLB156, HLB18, HLB385, HLB95, Hmga1, Hmgb3,
Hmox1, Hnrnpll, Hoxa1, Hoxa3, Hoxa7, Hoxa9, Hoxb4, Hoxb8, Hoxb9, Hoxc4, Hpgds, Hprt1, Hr, Hrh1, Hsh2d, Hspg2, Htr3a, Htra2, hubb, Hyal2, Hydin, Iapp, Icam1, Icosl, Id2,
Idd1, Idd2, Idd4, Idd6.2, Idd7, Idd9.1, Ids, Idua, Ifna6, Ifnar1, Ifnar2, Ifnb1, Ifng, Ifngr1, Ifngr2, Igbp1, Igf1r, Igf1sl2, Igf2bp1, Igfbp2, Igh-7, Igh-8, Igh-J, Igha, Ighd,
Ighg1, Ighm, Igk-Eik, Igk-J, Igkc, Igkrs, Iglc1, Igll1, Ikbkb, Ikbkg, Ikzf1, Ikzf3, Il10, Il10rb, Il11ra1, Il12b, Il12rb1, Il12rb2, Il13, Il13ra1, Il15, Il15ra, Il17a, Il17ra, Il17rb,
Il18, Il1r1, Il1rl1, Il1rn, Il20rb, Il21r, Il23a, Il23r, Il25, Il27ra, Il2ra, Il2rb, Il2rg, Il31ra, Il3ra, Il4, Il4ra, Il5ra, Il6, Il6st, Il7, Il7r, Il9, Il9r, Imebt1,
Impdh1, Impdh2, Ing1, Inpp5d, Ins2, Invs, Irak3, Irak4, Ireb2, Irf1, Irf2, Irf4, Irf8, Irs1, Itch, Itga2b, Itga4, Itga6, Itgad, Itgae, Itgal, Itgam, Itgav, Itgax, Itgb2,
Itgb3, Itgb6, Itgb7, Itk, Itpkb, Jag2, Jak1, Jak2, Jak3, Jam3, Jarid2, Jchain, Jmjd6, Junb, Jund, Kat6a, Kcna5, Elk3, Kcnn4, Kdm5a, Kdr, Kera, Kifap3, Kiss1r, Kitl,
Klf13, Klf2, Klhl6, Klra17, Klrk1, Kmt2a, Kmt2e, Kmt5b, Kras, Krt8, Ksr1, Lag3, Lama2, Lamp2, Laptm5, Lat, Lax1, LBCA1, LBCA2, Lbr, Lbw2, Lck, Lcp2, Lctlp1, Lctlp2,
Ldha, Ldlr, Lect2, Lefty2, Lepr, Lgals3, Lgals9, Lgmn, Lhcgr, Lif, Lifr, Lig1, Lig4, Lilrb4a, Limd1, Lime1, Lipa, Tbx1, Lmb1, Lmb2, Lmb4, Lmna, Lmo2, Lmr12, Lmr14, Lmr16,
Lmr3, Lmr7, Lmr8, Lpar4, Lprm4, Lrfn2, Lrp5, Lrrc17, Lrrk2, Lsp1, Lta, Ltb, Ltb4r1, Ltbr, Ltf, Lum, Lxw5, Lxw6, Ly6a, Ly75, Ly86, Ly96, Lyl1, Lyn, Lyst,
Lyve1, Lyz2, M12137ASR, M1HEFL, M2HEFL, M3HEFL, M4HEFL, M5HEFL, Mad2l1, Maea, Mafg, Malt1, Maml1, Man2a1, Man2b1, Manba, Map2k6, Map3k14, Map3k2, Map3k3, Map3k7, Map3k8, Map4k1, Mapk1, Mapk11,
Mapk14, Mapk3, Mapk8, Mapk9, Mapkapk2, Marchf1, Marchf7, Marco, Mark2, Mavs, Mbl1, Mc2r, Mc4r, Mcl1, Mcm2, Mcpt1, Mcpt8, Mcr, Mdc1, Mdk, Mdm2, Mdm4, Mecom, Megf8, Meox2,
Mertk, Mesp1, Mfge8, Mfng, Mif, Mir144, Mir150, Mir155, Mir15a, Mir16-1, MIR17-92, Mir223, Mir451a, Mitf, Atr, Mmp9, Mog, Mgat2, Mol1, Morf4l1, Mpg, Mpl, Mpo, Mpzl3, Mrs2,
Ms4a1, Msh2, Msmb, Msx2, Mta2, Mtbcq2, Psap, Mtf1, Mtgq4, Mtor, Muc2, Mug1, Mx1, Mxd1, Mxi1, Myb, Mybl1, Myd88, Myh9, Myo9b, Mzf1, NAD, Naglu, Nampt, Nba2,
Nbn, Nbr1, Ncaph2, Nckap1, Nckap1l, Ncor1, Ncr1, Ndfip1, Ndst2, Ndst3, Ndufs4, Nedd4, Nedd9, Neu1, Nf1, Nfat5, Nfatc1, Nfatc2, Nfatc2ip, Nfatc3, Nfe2l2, Nfil3, Nfkb1, Nfkb2, Nfkbia,
Nfkbid, Nfkbie, Ngfr, Nhej1, Nipal3, Nkap, Nktcn1, Nktcn2, Nkx2-3, Nkx2-5, Nkx3-2, Nlk, Nlrp12, Nlrp3, NMF356, Noa, Nod2, Nodal, Myc, Nos1, Nos2, Notch1, Notch2, Notch3, Npc1,
Npc2, Cnp, Npr2, Npr3, Npy1r, Npy2r, Nqo1, Nqo2, Nr1h2, Nr2f2, Nr3c1, Nr4a1, Hrg, Nrp2, Ntrk1, Nup98, Oca2, oed, Ogt, Id3, Orai1, Orgwq1, Orgwq2, Orgwq6, Orgwq7,
Orgwq8, P23-ST1, P2rx7, Pag1, Parl, Patz1, Pawr, Pax1, Pax3, Pax5, Pax9, Pbbcp1, Pbwg1.9, Pbx1, Pcd4ts1, Pcd4ts2, Pcd4ts3, Pcd8ts1, Pcgf2, Pcid2, Pcmt1, Pcna, Pcsk5, Pdcd1, Pdcd1lg2,
Pdgfb, Pdgfra, Pdk1, Pdpk1, Pdpn, Pecam1, Peli1, Penk-rs, Pex7, Pfdn1, Pfkm, Ggt1, Pgm3, Pgr, Phc1, Pias4, Pigr, Pik3ap1, Pik3ca, Pik3cd, Pik3cg, Pik3r1, Pim1, Pim2, Pip5k1c,
Pirb, Pitx2, Pitx3, Pkhd1, Pklr, Pknox1, Pkp3, Pla2g10, Pla2g15, Pla2g4a, Pla2g6, Plac8, Plat, Plau, Plcg1, Plcg2, Plcl2, Plp1, Plscr1, Plxna1, Ccn3, Pmaip1, Pml, Pms2, Pnp, Pold1,
Pole, Poll, Polm, Polq, Polr2a, Pomt1, Pot1b, Pou1f1, Pou2af1, Pou2f2, Ppargc1b, Ppia, Ppm1d, Ppp1r13b, Ppp1r15a, Ppp2r3c, Ppp3ca, Ppp3cb, Ppp3r1, Ppp4c, Ppt1, Ppt2, Prdm16, Prdx1, Prdx2,
Prep, Prex1, Prf1, Mbp, Prg2, Prkaa1, Prkar1a, Prkcb, Prkcd, Prkce, Prkcq, Prkcz, Pkd2, Prkdc, Prkg1, Prnp, Prox1, Prss16, Prss8, Psen1, Psip1, Psmb10, Psmb11, Psmb8, Psmb9, Psme3,
Pstpip2, Ptch2, Ptcra, Pten, Ptf1a, Ptgdr2, Ptger1, Ptger2, Ptger4, Ptgs1, Ptgs2, Pthlh, Ptn, Ptpn11, Ptpn12, Ptpn13, Ptpn2, Ptpn22, Ptpn6, Ptpn9, Ptprc, Ptprcap, Ptpre, Ptprj, Pth,
Ptrh2, Pttg1, Pura, Pycard, Rabgef1, Rac2, Racgap1, Rad50, Rag1, Rag2, Ramp2, Rap1a, Rapgef6, Rara, Rasgrf2, Rasgrp1, Rasgrp3, Rassf5, Rb1, Rbl1, Rbm15, Rbp1, Rbpj, Rc3h1, Rcan1,
Recql4, Rela, Relb, Rev1, Rev3l, Rftn1, Rfx5, Rgs1, Rgs10, Rgs2, Rgs5, RGSC14, RGSC15, RGSC17, Rhog, Rhoh, Rictor, Rigi, Ripk1, Ripk2, Rnasel, Rnf128, Rnf2, Rnf8, Rora,
Rorc, Rpa1, Rpl22, Rps6ka4, Rr149356, RR7, Rras2, Rrm2b, Rsad2, Rthyd1, Rthyd2, Rthyd3, Rthyd5, Runx1, Runx2, Runx3, Rxra, S100a9, S1pr1, S1pr3, S1pr5, Sac3d1, Samsn1, Sash3, Satb1,
Sbds, Sbw1, Sbw2, Scg5, Sctr, seb, Sele, Sell, Selp, Selplg, Sema4a, Sema4d, Senp1, Sla, Serpinb1a, Serpinb2, Spic, Serpinb9, Serpinc1, Serpine1, Serpini2, SEVR, Sfrp1, Sftpa1, Sftpd,
sgl, Sgms2, Sgpl1, Spp1, Sgsh, Sh2b2, Sh2b3, Sh2d1a, Sh2d2a, Sh2d3c, Sh3bp2, Sharpin, Shc1, sho, Siae, Siglec1, Siglecg, Sin3b, Sipa1, Sirpa, Sirt1, Sirt6, Sirt7, Sit1, Six1,
Skap1, Skap2, Skil, SKP, Slc11a2, Slc14a1, Slc19a1, Slc19a2, Slc20a1, Slc22a6, Slc2a10, Slc31a1, Slc35c1, Slc37a4, Slc39a3, Slc40a1, Slc46a2, Slc4a1, Slc4a4, Slc7a7, Lat2, Slco1a5, Sle1, Sle10, Slfn2,
SLPD1, Slpi, Smad3, Smad4, Smad7, Smarca4, Smarcb1, Smim3, Smpd1, Snai2, Soat1, Socs1, Socs3, Sod2, Sorbs1, Sox11, Sox13, Sox17, Sox18, Sox4, Sp3, Sp4, Sparc, Spen, Sphk1,
Sphk2, Spi1, Spib, Spink1, Splq1, Splq2, Splq3, Splq4, Splq5, Splq6, Splq7, Splq8, Splq9, Splwt1, Spm1, Spnw1, Spred1, Sprol1, Spta1, Sptb, SPW1, SPW2, SPW3, SPW4, SPW5,
Sqstm1, Srf, Srgn, Srpx, Srsf2, Ssbp2, Sstr4, St14, St6gal1, St8sia1, Stam, Stat1, Stat2, Stat3, Stat4, Stat5a, Stat5b, Stat6, Steap3, Stim1, Stk11, Stk17b, Stk36, Stk4, Stub1,
Sucnr1, Sumf1, Supv3l1, Suz12, Swap70, Swq6, Swqnd1, Swqnd2, Syk, Tac4, Tacc3, Tal1, Tank, Tap1, Tap2, Tapbp, Tasp1, Tbata, Tbk1, Tbpl1, Tbx21, Tbxa2r, Tcdel1, Tcdel2, Tcf12,
Tcf21, Tcf3, Tcf4, Tcf7, Tcirg1, Tcpm1, Tcra, Tcra-J, Tcrb, Tcrd, Tcrd-V1, Terc, Tfpi, Tfr2, Tfrc, Tgfb1, Tgfbi, Tgfbr3, Tgm2, Thbd, Thbs1, Themis, Thra, Thrb, Thyct1,
Thypr1, Thypr2, Tia1, Ticam1, Tie1, Timd2, Timd4, Timp1, Timp2, Timp3, Tirap, Tlf2, Tlr2, Tlr4, Tlr5, Tlr7, Tlr8, Tlr9, Tlx1, Tmem204, Tmprss6, Tnf, Tnfaip3, Tnfaip8l2, Tnfrsf10b,
Tnfrsf11a, Tnfrsf11b, Tnfrsf13b, Tnfrsf13c, Tnfrsf14, Tnfrsf17, Tnfrsf18, Tnfrsf1a, Tnfrsf1b, Tnfrsf21, Tnfrsf25, Tnfrsf4, Tnfrsf8, Tnfrsf9, Tnfsf10, Tnfsf11, Tnfsf12, Tnfsf13b, Tnfsf14, Tnfsf15, Tnfsf4, Tns2, Tns3, Tob2, Tom1l2,
Top3b, Tox, Tpi1, Tpo, Tpp2, Tpsab1, Tradd, Traf1, Traf2, Traf3ip2, Traf5, Traf6, Trat1, Trbv13-2, Trbv14, Trdmt1, Trex1, Trgc1, Trgj2, Trim21, Trip10, Trmq1, Trmq2, Trmq3, Trmq4,
Trp53, Trp53bp1, Trp63, Trpm4, Trpv5, Tshr, Tsil, Tspan32, Tspan33, Ttc7, Tusc2, Twist2, Twsg1, Txnip, Tyk2, Tyrobp, Uaca, Ube2n, Ulk1, Unc13d, Ung, Uros, Usp18, Vav1, Vav2,
Vcam1, Vcp, Vdr, Vegfa, Vegfc, Vegfd, Vezf1, Vhl, Vpreb1a, Vtcn1, Was, Wbcq1, Wbcq2, Wbcq3, Wbcq4, Wbcq5, Wbcq6, Wdr1, Whrn, Wipf1, Wnt1, Wnt4, Wt1, Wwox, Xpa,
Xrcc4, Xrcc5, Xrcc6, Yaa, Zap70, Zbtb32, Zbtb7a, Zbtb7b, Zc3h12a, Zdhhc13, Zeb1, Zfp35, Zfp36l2, Zfpm1, Zic3, Zmpste24
